Structure: auditory receptor cell
Species: Danio rerio
Database: Alliance of Genome Resources curated wild-type expression
Description: A mechanoreceptor cell located in the inner ear that is sensitive to auditory stimuli. The accessory sensory structures are arranged so that appropriate stimuli cause movement of the hair-like projections (stereocilia and kinocilia) which relay the information centrally in the nervous system.
Identifier: ZFA:0009121
Synonyms: auditory hair cell; auditory receptor cells
Parent terms: is a hair cell
Aspect: zebrafish anatomy

Genes expressed here (6):
- atf5b (activating transcription factor 5b): (Larval:Protruding-mouth, RNA in situ) PMID:32663618; (Hatching:Long-pec, RNA in situ) PMID:32663618; 1 more
- atoh1b (atonal bHLH transcription factor 1b): (Segmentation:20-25 somites, RNA in situ) PMID:21205793
- dld (deltaD): (Pharyngula:Prim-5, immunohistochemistry) PMID:23747599
- pou4f3 (POU class 4 homeobox 3): (Segmentation:14-19 somites, RNA in situ) PMID:21205793
- smpx (small muscle protein X-linked): (Larval:Day 5, immunohistochemistry) PMID:32197943; (Hatching:Long-pec, immunohistochemistry) PMID:32197943
- clrn1 (clarin 1): (Larval:Day 5, immunohistochemistry) PMID:24045267; (Larval:Days 7-13, RNA in situ) PMID:24045267
